opioid growth factor receptor activity
Bos taurus, Gene Ontology annotations

Combining with the opioid growth factor (OGF, met-enkephalin) and transmitting the signal across the nuclear membrane. Met-enkephalin is an endogenous opioid peptide that binds to opioid and opioid growth factor receptors, regulating tissue growth in a variety of cellular processes.

Identifier: GO:0140625
Synonyms: methionine enkephalin receptor activity
Parent terms: is a peptide receptor activity
Aspect: molecular function
Evidence codes: IEA electronic annotation

Genes annotated directly (2):
- OGFR (opioid growth factor receptor): enables, IEA
- OGFRL1 (opioid growth factor receptor like 1): enables, IEA
